Phenotype: chemical compound accumulation: increased (ergosta-5,7-dienol)
Species: Candida albicans SC5314
Database: Candida Genome Database phenotype annotations
Parent terms: is a chemical compound accumulation: increased

Genes whose perturbation gives this phenotype (1):
- HXK1 (hexokinase 1): null, homozygous diploid, classical genetics PMID:40996045
